Oculocutaneous albinism type 2
Homo sapiens, Enrichr library Rare Diseases AutoRIF Gene Lists

Set type: genes associated with a disease
Resource: https://amp.pharm.mssm.edu/geneshot/

Genes (36):
CDKN2A ZBTB20 HPS6 INHA GPR143 MYO5A RCC1 XRN1 APBA2 CCL4 MC1R KIF22 GFAP SRF SLC45A2 MITF ATR DCT HERC2 OCA2 TYRP1 INS HMOX1 SLC24A5 ERN1
PPP1R15A KIF2C ERG F2 GPNMB EZH2 ECD TYR PTER PRKCZ CDK4
